# growth hormone receptor binding (GO:0005131)

Organism: Mus musculus
Source: miEAA, GO Annotations indirect mature

microRNAs (9):
- mmu-miR-674-5p
- mmu-miR-122-5p
- mmu-miR-505-5p
- mmu-miR-1894-5p
- mmu-miR-124-3p
- mmu-miR-23a-3p
- mmu-miR-3473d
- mmu-miR-1198-5p
- mmu-miR-375-3p
